regulation of calcineurin-mediated signaling
Danio rerio, Gene Ontology annotations

Any process that modulates the frequency, rate or extent of calcineurin-mediated signaling.

Identifier: GO:0106056
Parent terms: is a regulation of calcium-mediated signaling
Regulates: regulates calcineurin-mediated signaling
Child terms with annotated genes: regulation of calcineurin-NFAT signaling cascade (4); negative regulation of calcineurin-mediated signaling (2); positive regulation of calcineurin-mediated signaling (2)
Aspect: biological process
Evidence codes: IMP mutant phenotype

Genes annotated directly (1):
- hhatla (hedgehog acyltransferase like, a): acts upstream of or within, IMP PMID:33052609

Further genes annotated to more specific terms (5):
kcnh2a, efhb, lmcd1, wu:fc13h05, fhl2b
